arthrogryposis, distal, type 1B
Homo sapiens, GenCC gene-disease validity submissions

Identifier: MONDO:0013698

Genes (1):
- MYBPC1 (myosin binding protein C1): moderate (autosomal dominant, Ambry Genetics); strong (autosomal dominant, Labcorp Genetics (formerly Invitae)) PMID:20045868 PMID:23657818
